Organism: Mus musculus
Source: UniBind robust binding sites (part 3 of 7)
Method: ChIP-seq peaks with a well-placed motif match, within 1000 bases of a transcription start site; from most of the collection's experiments

Genes with a site, most supported first, continued:
C1qtnf3, Sub1, Mtmr12, Gm48956, Ubr5, Gm49312, Zfpm2, Enpp2, Sntb1, ENSMUSG00000115200, Tyw2, ENSMUSG00000116498, Myc, Cyrib, ENSMUSG00000115752, Tg, ENSMUSG00000115693, Ptp4a3, ENSMUSG00000099034, Eef1d, ENSMUSG00000115332, Smpd5, Scx, ENSMUSG00000097085, Micall1,
Josd1, Adsl, Ndufa6, Poldip3, Rnu12, Gm49539, Plxnb2, Ppp6r2, Ncaph2, Lmf2, Endou, Dip2b, Atf1, Slc11a2, Gm5475, Krt80, Myg1, Sp7, Pde1b, Zfp597, Ercc4, ENSMUSG00000116777, Hira, Mrpl40, Eif4a2,
Rfc4, ENSMUSG00000116733, Opa1, Pak2, Ubxn7, Gm49771, Crybg3, Gabpa, Atp5pf, Adamts1, Hunk, Synj1, 1810053B23Rik, Chaf1b, Prdm15, Tulp4, Gm5491, Gm24867, Smoc2, Prdm9, Zfp947, 6330415G19Rik, Tnfrsf12a, Noxo1, Gfer,
Igfals, Pgap6, Kifc5b, Itpr3, Gm49773, Rps10, Gm50107, Adamts10, Zbtb22, Gm19412, B3galt4, Hsd17b8, Tap2, Gm20496, Hspa1l, Hspa1a, Ddr1, Trim39, H2-M3, Adgrf5, Cul9, Kif6, Tbc1d5, Ranbp3, Ndufv2,
Gm49940, Gm36201, Lpin2, 4930471L23Rik, Smchd1, ENSMUSG00000117096, Fam98a, Crim1, ENSMUSG00000117648, Cebpz, Ndufaf7, Qpct, Atl2, Sos1, Cox7a2l, 0610012D04Rik, Mpp7, Esco1, Gata6, Gm29992, Gm50097, Rnf125, Zfp24, Ino80c, Gypc,
Fam53c, Hbegf, Ankhd1, BC037039, Nr3c1, A930012L18Rik, Pggt1b, Hsd17b4, Gm50361, Slc12a2, Adrb2, Gm9949, Onecut2, B430212C06Rik, Tubb6, Pias2, Rbfa, Zfp516, Unc93b1, Pold4, ENSMUSG00000117718, Grk2, Gm37376, Cdc42ep2, Capn1,
Cdca5, Zfpl1, Stip1, Macrod1, Mir6991, Wdr74, Uqcc3, Asrgl1, ENSMUSG00000024658, Gm36913, Fads3, ENSMUSG00000086213, 2410080I02Rik, Dock8, Papss2, Kif20b, Pcgf5, Hectd2, Fgfbp3, ENSMUSG00000069554, Noc3l, Sorbs1, Rrp12, Marveld1, R3hcc1l,
Borcs7, Calhm2, Sh3pxd2a, Acbd5, Cfap77, 6530402F18Rik, Endog, Phyhd1, Swi5, Phf19, Traf1, Dab2ip, Psmb7, Gm13474, Fmnl2, Grb14, Spc25, Gorasp2, Gm26558, Cdca7, Nup35, ENSMUSG00000081801, Gm13684, Ube2l6, Kbtbd4,
Ndufs3, Lrp4, ENSMUSG00000081730, Pex16, Ldlrad3, Cat, Fibin, ENSMUSG00000085448, Zfp770, Gm13985, Ccdc32, Cdan1, AV039307, Ttbk2, Eif3j1, Spg11, Fbn1, AI847159, Dnaaf9, Atrn, ENSMUSG00000085566, Adissp, ENSMUSG00000087405, Ndufaf5, Esf1,
Gins1, Id1, Bcl2l1, Bpifb4, Cdk5rap1, 1700003F12Rik, Itch, Map1lc3a, Mmp24, Spag4, Pkig, Dbndd2, Gm11461, Ncoa3, Gm11464, Sulf2, Stau1, Gnasas1, ENSMUSG00000098342, Dnajc5, Gyg1, Eif5a2, 1700112D23Rik, Gnb4, Dcun1d1,
ENSMUSG00000085655, Mccc1, Mccc1os, Cetn4, Bbs12, Gm43439, Jade1, ENSMUSG00000103843, Gm10728, Ufm1, Pfn2, ENSMUSG00000088570, Schip1, Golim4, Rps3a1, Gm37933, Gm37855, Rhbg, Slc25a44, Lmna, Clk2, Thbs3, Slc27a3, Ctsk, Anp32e,
Hipk1, Phtf1, Phtf1os, Mov10, Ddx20, Psma5, ENSMUSG00000085102, Eeig2, Slc25a24, Gm19391, Gm42929, Abcd3, Rpl34, Gm42997, Lmo4, ENSMUSG00000048652, Ptgfr, Cfap418, Rad54b, Pdp1, 1700123M08Rik, Tmem64, Nbn, Bach2, Rars2,
Orc3, Ube2r2, Dctn3, Zcchc7, 1700055D18Rik, Coro2a, Anks6, Stx17, Gm12530, ENSMUSG00000073846, ENSMUSG00000088367, Gm12607, E130102H24Rik, Gpx7, Btf3l4, Osbpl9, 9630013D21Rik, Rps8, Gm26330, Snord55, ENSMUSG00000094405, Slc6a9, Ppt1, Utp11, Gm12915,
Yrdc, 1110065P20Rik, Rnf19b, 1700086P04Rik, Rps6ka1, Hmgn2, Tmem50a, Srsf10, Eloa, Asap3, Hspg2, Tmco4, Crocc, Fbxo42, Pramel12, Zfp933, Srm, Park7, Gm23405, Cdk6, Mterf1a, Tmem243, Lrrc17, Pus7, Gm19088,
Ube3c, ENSMUSG00000106229, Emilin1, Nrbp1, Gm9970, Gm43852, Ablim2, Msx1, Cd38, Adgra3, Gm42460, Anapc4, Smim14, Gm43552, ENSMUSG00000107195, Limch1, Slain2, ENSMUSG00000052154, Fryl, Cep135, Gm34648, Ankrd17, Gm9958, Gm9484, Enoph1,
Gm42620, Nudt9, Gm43545, Zfp326, Gtpbp6, Tpst2, ENSMUSG00000105735, 2900026A02Rik, Alkbh2, Mmab, Mvk, ENSMUSG00000081282, Plbd2, Atxn2, Rnf34, Orai1, ENSMUSG00000106555, Rilpl2, Gm42838, Bcl7b, Trim56, Lamtor4, Pdgfa, Gpr146, Micall2,
Gna12, Aimp2, ENSMUSG00000079109, Lnx2, Polr1d, 2210417A02Rik, ENSMUSG00000107387, Dlx6, A430035B10Rik, Mdfic, Gm37728, Gm26638, Dennd11, ENSMUSG00000102622, Tpk1, Zfp777, Hoxa11, ENSMUSG00000098435, ENSMUSG00000098717, ENSMUSG00000098969, Creb5, Znrf2, Fkbp9, Mad2l1, Immt,
Gm44771, Dnah6, Iqsec1, Gm44045, Gm23234, Pdzrn3, Gm44169, Itpr1, Srgap3, Gm44081, Setd5, Gt(ROSA)26Sor, Raf1, ENSMUSG00000107994, Mbd4, Ift122, Zfand4, Gm44103, Wnk1, Pex5, Mir7045, Gapdh, Rad51ap1, Ferry3, Gm42738,
Crebl2, Arhgdib, Plekha5, Etnk1, Rassf8, ENSMUSG00000085658, Bhlhe41, Sspn, ENSMUSG00000108161, Stk38l, Bmal2, Caprin2, Zfp524, Gm44973, U2af2, Gm45133, Ccdc9, Zc3h4, Tmem160, Ppp5c, Egln2, Snrpa, Actmap, Gm44699, Alkbh6,
Pdcd5, Gm30684, Clec11a, Nosip, Prrg2, Gm45713, Flt3l, Tmem86a, Gm45474, Nav2, Mtmr10, Gm45212, Lysmd4, 1700112J16Rik, Ngrn, Gm44851, Ndufs6b, Prss23, Ccdc90b, Usp35, Kctd21, Emsy, ENSMUSG00000109149, Mir139, Lamtor1,
Trim68, Sbf2, Eif4g2, Tead1, ENSMUSG00000106046, Far1, Rras2, Snord14a, Rps13, Xylt1, Knop1, Iqck, Ldaf1, ENSMUSG00000109445, Rabep2, Tmem219, Zfp768, Bag3, Edrf1, Cfap46, Fadd, Tpcn2, Gm16180, Col4a1, Col4a2,
Coprs, Xkr5, Ank1, Plekha2, ENSMUSG00000110148, Mfap3l, ENSMUSG00000109930, Tmem192, Gm45242, Gm25906, Slc25a42, Cope, Ddx49, Ifi30, ENSMUSG00000110575, Unc13a, Arhgap10, ENSMUSG00000097882, Misp3, Mir1199, Gcdh, Dhps, Cyld, Gm19935, Crnde,
Bbs2, Mt1, Nup93, Gm31036, Hsf4, Thap11, Cyb5b, Cmtr2, Vac14, Cog4, Sf3b3, Pdpr, Ldhd, Dnaaf1, Hsdl1, Ankrd11, Mc1r, Taf5l, Gm15775, Gm45805, Tomm20, Casp1, Chordc1, Prkcsh, Odad3,
Eepd1, Tmem218, ENSMUSG00000110981, C1qtnf5, Idh3a, Tmem266, Scamp2, Lrrc49, Parp16, Aph1b, Lactb, Polr2m, Arpp19, Cilk1, Dop1a, Atp1b3, Spsb4, Cdv3, Nphp3, Gm33054, ENSMUSG00000102300, Rbm6, Usp19, Ip6k2, Slc26a6,
Ccdc12, Trak1, Ano10, Exosc7, Zdhhc3, Praf2, Gripap1, Pqbp1, Timm17b, ENSMUSG00000088211, Usp11, Lamp2, Thoc2, Mir2137, Plxna3, Hdac8, Abcb7, Pcdh19, Morf4l2, Acsl4, Mbtps2, Pdha1, Rbbp7, Prps2, Arhgap6,
Ncoa2, Rdh10, Mir206, Lincmd1, Fam135a, Gm37580, Ptpn18, Arhgef4, Smim39, Gm28415, ENSMUSG00000102202, Txndc9, Eif5b, Il1rl1, Tex30, Nab1, Mob4, Kctd18, ENSMUSG00000100202, Tmem237, ENSMUSG00000097573, Nrp2, Creb1, Mreg, Mir8096,
Dis3l2, ENSMUSG00000099848, Gm38277, Cops8, Ndufa10, Gpc1, Gin1, Ppip5k2, Clasp1, Zranb3, R3hdm1, Ikbke, Slc41a1, Tmcc2, Optc, Klhl12, Gm37935, ENSMUSG00000097448, Rnf2, 1700025G04Rik, Tor1aip1, Sec16b, 4930558K02Rik, Prrc2c, Gm32569,
Gpa33, ENSMUSG00000102909, Mgst3, Tomm40l, Coq8a, Psen2, Capn2, Mia3, Smyd2, Nenf, Gm37432, Lpgat1, Hhat, Ppil4, Shprh, Fuca2, ENSMUSG00000110737, Mtfr2, Gpr6, Ostm1, ENSMUSG00000091184, Dnajb12, Unc5b, Kifbp, ENSMUSG00000105203,
Ank3, ENSMUSG00000052426, Cabin1, Ddt, Pcnt, Cfap410, ENSMUSG00000112641, Mir6907, ENSMUSG00000112224, ENSMUSG00000112021, Casp14, 2610008E11Rik, Arid3a, Cbarp, Pwwp3a, Tcf3, Atp8b3, Mknk2, Arl1, Gm4925, Bltp3b, Elk3, Lum, E2f7, D630029K05Rik,
Cpsf6, Msrb3, ENSMUSG00000086522, Lemd3, Rbms2, Ankrd52, Tmem198b, Thoc5, Kremen1, Gm24000, Egfr, Meis1, Vps54, Commd1, Fancl, Fgf18, Rars1, Rnf145, ENSMUSG00000082116, Rufy1, Shroom1, Gm74490, Irf1, ENSMUSG00000081098, Nlrp3,
Map2k3, Map2k3os, Usp22, Adora2b, Lrrc75a, Mmgt2, ENSMUSG00000086674, Pmp22, Pfas, Snord118, Kdm6bos, Plscr3, Bacc1, Arrb2, Pimreg, ENSMUSG00000086951, Spns2, ENSMUSG00000105756, Prpf8, Trp53i13, Rab34, Cdk5r1, Mtmr4, Supt4a, Spag9,
Lrrc59, Npepps, Gm11592, Socs7, Psmb3, Lasp1, B230217C12Rik, Thra, Ghdc, Coasy, Retreg3, Tubg1, Psme3, Mpp2, Gjc1, E030025P04Rik, Arsg, Abca8a, Trim80, Tmem94, Caskin2, Smim5, Faap100, Notum, Gps1,
Rfng, ENSMUSG00000118499, Dnmt3a, Osr1, Rock2, ENSMUSG00000069755, 3110053B16Rik, Tmem18, Nampt, Heatr5a, Gemin2, Mia2, Lrr1, Cdkl1, ENSMUSG00000020992, L3hypdh, Trmt5, Slc38a6, Ppp2r5e, Plekhh1, ENSMUSG00000044062, Plekhd1, Srsf5, ENSMUSG00000112880, Pcnx1,
Dpf3, Rbm25, Numb, ENSMUSG00000113776, Tmed10, Gm47819, Cipc, Ubr7, Gm20604, Gon7, Gm28051, Ddx24, Gm27528, Hsp90aa1, Adss1, Akt1, Brf1, 9230104M06Rik, Crip2, Zfp386, Gm35413, B230303A05Rik, Zkscan8, ENSMUSG00000113440, H3c3,
H2bc3, H2ac5-ps, ENSMUSG00000106595, Slc17a4, Scgn, Nqo2, Gm6129, Fam50b, Cdyl, Txndc5, ENSMUSG00000100071, Hivep1, Jarid2, Mylip, Stmnd1, Tpmt, Kdm1b, Ogn, Gm32834, Sema4d, Thoc3, Cltb, Gm47602, Ptch1, Ptdss1,
Mterf3, Srd5a1, Nsun2, Ndufs6, Gm47469, Cetn3, ENSMUSG00000097793, Hexb, Rad17, ENSMUSG00000052293, ENSMUSG00000078941, Slc30a5, Trappc13, Trim23, Shld3, Ercc8, Ndufaf2, Ccno, Fst, Gm47040, Abhd6, Rpp14, Kctd6, Thoc7, Chchd1,
ENSMUSG00000097577, Kat6b, Polr3a, Gm32307, Pde12, ENSMUSG00000096052, Mir7672, Wnt5a, Rft1, Mustn1, Mapk8, Lrit2, ENSMUSG00000021846, Ap5m1, Exoc5, Dcaf11, ENSMUSG00000053588, Psme1, Nynrin, Zmym2, Gm49361, Mtmr6, Wdfy2, Mir8098, Rb1,
Cog3, 1700108F19Rik, Vwa8, Kbtbd6, Rbm26, Ipo5, Dock9, Ttc33, ENSMUSG00000087532, Slc1a3, Gm10389, Gm5144, Fbxl7, ENSMUSG00000115543, Ankrd33b, Gm49282, Zfp706, Gm26766, Cthrc1, ENSMUSG00000115477, Dscc1, Gm23475, Slc45a4, Lynx1, Puf60,
Cpsf1, Zfp251, Zfp647, Kctd17, Sgsm3, ENSMUSG00000080527, Smdt1, Naga, A4galt, Dennd6b, Slc38a1, Cacnb3, Rnd1, Drc2, Rhebl1, Fmnl3, Racgap1, ENSMUSG00000090500, Cela1, Crebbp, Rogdi, Rpl39l, Tekt5, Rmi2, Abcc1,
Ube2v2, Dnm1l, Sdf2l1, Lztr1, Klhl24, Ephb3, 2510009E07Rik, Gm49607, Fetub, ENSMUSG00000088862, Gm26569, ENSMUSG00000116946, ENSMUSG00000116793, Pigx, Cep19, Lrrc58, Usf3, Filip1l, Ftdc2, App, Hemk2, Il10rb, ENSMUSG00000087190, Atp5po, Morc3,
ENSMUSG00000116927, Dll1, Ppp2r1a, Gm49761, Zfp943, Zfp942, Elob, Atp6v0c, Tedc2, Mapk8ip3, Jpt2, Fam234a, Cuta, Bltp3a, Anks1, Gm49802, Zfp523, Mapk14, Mdga1, Btbd9, Gm50240, Brd4, Gm26549, Rab11b, ENSMUSG00000090952,
Cd320, Tsbp1, ENSMUSG00000082103, C2, Hspa1b, H2-Q10, ENSMUSG00000093921, Nrm, Ppp1r18, H2-M6-ps, Slc25a27, Cyp39a1, Enpp4, Aars2, Nfkbie, Slc35b2, Dazl, Yju2, Gm16712, Vapa, Ptprm, Arhgap28, Ehd3, Strn, Rmdn2,
Srsf7, Ttc39d, Dhx57, Morn2, Mta3, Six2, Mettl4, 2700099C18Rik, Stard4, Reep5, Dnajc18, Cxxc5, Cystm1, Ap3s1, Atg12, ENSMUSG00000086600, Lmnb1, C330018D20Rik, Napg, Ccbe1, Gm15958, Afg3l2, Naa12, Txnl4a, Rttn,
Mir6359, Actn3, Zdhhc24, Brms1, Cd248, Dpf2, Gm42067, Sf1, Plcb3, ENSMUSG00000118330, Sdhaf2, Cpsf7, Gm50277, 1110059E24Rik, Abhd17b, Klf9, Smarca2, Rfx3, Ak3, Insl6, Ankrd1, Gm47735, Pdlim1, Mms19, Ubtd1,
Pi4k2a, Pyroxd2, Chuk, Scd4, ENSMUSG00000117796, Hps6, Slk, Gm16298, Atrnl1, Emx2, ENSMUSG00000087485, Vim, Cacnb2, A930004D18Rik, ENSMUSG00000081619, Msrb2, Dph7, Nacc2, Gpsm1, Notch1, Gm25541, Gm13421, Ralgds, Gle1, Sptan1,
Ncs1, Prdm12, ENSMUSG00000085224, Prrc2b, Bbln, Cdk9, Mir2861, Mir3960, Gsn, Lhx6, ENSMUSG00000085357, Nmi, Cobll1, ENSMUSG00000086881, Mettl5, ENSMUSG00000085735, Ubr3, Dlx2, Sp3os, Plekha3, Fam171b, Zswim2, Ypel4, Fnbp4, Ptpmt1,
ENSMUSG00000091037, Traf6, Arl14ep, Slc12a6, Emc4, Arhgap11a, Mga, Vps39, ENSMUSG00000105465, Ckmt1, Golm2, Gm14019, Sema6d, Atp8b4, Mertk, Ptpra, Dstn, Cst3, 3300002I08Rik, Necab3, Zfp341, ENSMUSG00000097602, Edem2, 4930405A21Rik, Dsn1,
Manbal, Gm25129, Zhx3, Jph2, Arfgef2, Rnf114, Spata2, Gm52960, Zfp64, Pmepa1os, Ctsz, Uckl1, Gm17308, Zfhx4, Pex2, Ca13, Tbl1xr1, Gm43672, Fndc3b, Mecom, Zfp639, Fgf2, Gm12564, Ankrd50, ENSMUSG00000105258,
5031434O11Rik, Gm20402, Gmps, B3galnt1, Gm26771, Mab21l2, Mrpl24, Mindy1, Gm43066, Magi3, St7l, Capza1, Dram2, Cept1, Gstm2, Gstm1, ENSMUSG00000092718, Clcc1, S1pr1, Gm9889, Trmt13, Ube2d3, 4930539J05Rik, Gm43724, Rap1gds1,
Gm43618, Dnajb4, Zzz3, Bpnt2, Rab2a, Clvs1, Runx1t1, Slc26a7, Osgin2, Ggh, Akirin2, Tzmp1, Aptx, Smu1, Bag1, Chmp5, ENSMUSG00000096974, Col15a1, ENSMUSG00000085654, Ugcg, Kdm4c, ENSMUSG00000085482, Psip1, Ccdc171, Tusc1,
Mysm1, ENSMUSG00000086251, Patj, Pgm1, Pde4b, Pars2, Tut4, Gm24045, Dmbx1, Prdx1, Mutyh, Toe1, Urod, Btbd19, Elovl1, ENSMUSG00000087307, Sfpq, Ccdc28b, Stx12, Gm13033, Map3k6, Aunip, Wnt4, Rcc2, Plekhg5,
Dffb, Cep104, Arhgef16, Gnb1, Tmem240, 1500002C15Rik, Noc2l, Sema3a, Tada2b, Cfap184, D5Ertd579e, Evc, Hs3st1, Gm43020, Gm43092, Stim2, Pgm2, Tbc1d1, Klf3, ENSMUSG00000106205, Ube2k, Pds5a, Dcun1d4, Snora26, Dancr,
Gm43416, Chic2, Cxcl1, Art3, Cnot6l, Fras1, Sparcl1, ENSMUSG00000097877, Glmn, Rpap2, Gm26692, ENSMUSG00000105421, Dipk1a, Gm35315, Galnt9, Tfip11, Srrd, Hps4, Rfc5, ENSMUSG00000086075, Tbx3, Sh2b3, ENSMUSG00000104719, Vps29, Rad9b,
Hcar2, Vps37b, Tmed2, Auts2, Gtf2i, Gm42884, ENSMUSG00000106237, Ap4m1, Mcm7, Cnpy4, Taf6, Trappc14, 6330418K02Rik, Zfp157, Gm38232, Sun1, Get4, Zfand2a, Gm43704, Gm43195, Eif2ak1, Baiap2l1, Dmrt1i, Arpc1b, Casd1,
Cav2, Cav1, Mkln1, Mkln1os, Stmp1, Klrg2, Mrps33, Tmem178b, Epha1, ENSMUSG00000052241, Zfp282, Zfp746, Hoxa9, ENSMUSG00000098683, Krcc1, Mir8112, Chmp3, ENSMUSG00000107406, Mthfd2, Gm43890, Add2, Tia1, ENSMUSG00000101655, Gm44414, Gm44265,
Klf15, Suclg2, Gm20696, Eif4e3, Trnt1, Tmcc1, Ret, Wnt5b, Erc1, Ninj2, Tuba8, Iqsec3, Lpcat3, Phb2, Emg1, Cd9, ENSMUSG00000101162, Gm38404, Cracr2a, Gm44000, Gprc5a, Hebp1, Tm7sf3, Ergic2, 4732416N19Rik,
Resf1, Tmem238, Vmn1r59, 1810019N24Rik, Calm3, Mypop, Opa3, Zfp180, Rabac1, 4732471J01Rik, Zfp260, Tbcb, Polr2i, Rbm42, Usf2, Gm17077, Scn1b, Cep89, Faap24, Rgs9bp, Ankrd27, Tulp2, Gm45808, Dhdh, Kdelr1,
Gm45737, Zdhhc13, E2f8, Slc17a6, Tars3, 1810008I18Rik, Adamts17, Akap13, Arpin, Rccd1, Furin, 3110040N11Rik, Gm45016, Adamtsl3, Tmc3, Gm44704, Fzd4, Picalm, C230038L03Rik, Nars2, Gm18943, Lipt2, Ppme1, C2cd3, Arhgef17,
Or52u1, Apbb1, Dnhd1, Mrpl17, Eif3f, Wee1, Gm21123, ENSMUSG00000109808, ENSMUSG00000085945, Sox6, Plekha7, Dcun1d3, Mosmo, ENSMUSG00000097343, Kdm8, Taok2, Pagr1a, Pagr1b, Rusf1, Oat, Gm15582, Uros, Bccip, Bnip3, Spef1l,
Or6ae1, Gatd1, Tspan4, Ap2a2, Tssc4, Fcor, Gm39121, Irs2, Cars2, Gm10060, Ckap2, Smim19, Slc20a2, Gins4, Leprotl1, Galnt7, ENSMUSG00000110289, Atp13a1, Sugp1, Mau2, Hapln4, Homer3, ENSMUSG00000087408, Ankle1, Prmt9,
Mir8111, Gm50464, Rtbdn, Man2b1, Tent4b, Ciapin1, Coq9, Rrad, Gm33023, Matcap1, ENSMUSG00000110611, Pard6a, Acd, Txnl4b, Dhx38, Mtss2, Fcsk, Znrf1, Zfp1, Bcar1, Gm15655, Cmip, Mlycd, Usp10, ENSMUSG00000092329,
Clmb, Trappc2l, Galns, 2810013P06Rik, Abcb10, Cwc15, Kdm4d, Acp5, Gramd1b, Ubash3b, Gm48710, Sc5d, Pcsk7, Rnf214, Sik3, Pts, Gm47077, Gm49334, ENSMUSG00000111180, Tle3, ENSMUSG00000074256, Ints14, ENSMUSG00000095892, Pif1, Dapk2,
Rps27l, Leo1, Hmgcll1, Gm26903, Slc17a5, Elovl4, Tpbg, Nt5e, Mras, Ryk, Mrpl3, Alas1, Gm33564, Rbm15b, Cish, Gm17040, Nradd, Itga9, Eif1b, D830035M03Rik, Gask1a, Gm47128, Gm47136, Tmem42, Gm9856,
Gm49323, ENSMUSG00000110834, 2010315B03Rik, Usp27x, Gm14379, Porcn, Usp9x, Zfp182, Hprt1, ENSMUSG00000087365, Rtl8b, Atp11c, Mtmr1, Hmgb3, Atp6ap1, Igbp1, Gdpd2, Rlim, Magt1, Rpl36a, Tspyl2, Ubqln2, Scml2, Pir, Lypla1,
Gm37988, Ogfrl1, Bend6, Gm38157, Kansl3, Tbc1d8, Slc40a1, Cavin2, Rftn2, ENSMUSG00000097649, Gm20257, ENSMUSG00000089276, Fam117b, Ino80d, Ino80dos, Plekhm3, Crygf, Gm29358, Wnt6, Chpf, Tmem198, ENSMUSG00000099561, Gm47955, ENSMUSG00000100190, ENSMUSG00000104423,
A630001G21Rik, 9930111H07Rik, Cab39, Agap1, ENSMUSG00000103978, Gm28086, Zcchc2, Gm7160, Vps4b, Tfcp2l1, Nucks1, Lemd1, Dstyk, Ptpn7, Gm4258, Tpr, Odr4, Xpr1, Rc3h1, Gm37184, Dpt, Tiprl, Creg1, Gm7626, ENSMUSG00000088246,
Ppox, Ifi211, Sdccag8, Cep170, Gm26801, Hnrnpu, Lin9, Srp9, Gm38332, Lyplal1, Tgfb2, Gm29491, Esr1, Cited2, Raet1e, H60b, Rnf146, Gm30698, ENSMUSG00000097742, Ddo, Armc2, 1700016J18Rik, Gopc, Gm47580, Asf1a,
P4ha1, Supv3l1, 4930507D05Rik, Gm26479, Ipmk, Zwint, Icosl, ENSMUSG00000055704, Syde1, Gm47015, Gm17134, Klf16, Izumo4, Apba3, Mrpl54, Celf5, Gna11, ENSMUSG00000112110, Chst11, Pwp1, Rtcb, Bpifc, Hsp90b1, ENSMUSG00000092686, Ntn4,
Usp44, Nudt4, Gm48884, Pawr, Phlda1, Rab3ip, ENSMUSG00000112627, Rap1b, Mir8104, Gm9111, Dtx3, Naca, Timeless, ENSMUSG00000088393, Pa2g4, Erbb3, ENSMUSG00000081208, Sf3a1, Ccdc157, Gm11032, Nudcd3, A730071L15Rik, Peli1, Rel, Rps27a,
Clhc1, Sptbn1, ENSMUSG00000086686, Or2y1c, Mir6919, Maml1, Zfp354a, Sec24a, Hspa4, Slc22a5, Faxdc2, Flcn, ENSMUSG00000087249, Nt5m, Drg2, Alkbh5, Ulk2, Zswim7, Ttc19, Borcs6, ENSMUSG00000072809, Sat2, Cd68, Eif4a1, Tmem256,
ENSMUSG00000105100, Gabarap, 4930544D05Rik, Slc13a5, Hic1, Rpa1, Smyd4, Serpinf1, Gm12336, Tlcd2, Pitpna, Gm16075, Vps53, Glod4, Mrm3, Timm22, Eral1, Slc46a1, Ift20, Tnfaip1, D11Bhm181e, ENSMUSG00000064856, Ypel2, Trim37, Gm11491,
ENSMUSG00000096205, ENSMUSG00000098925, ENSMUSG00000105115, Akap1, Gm22534, Tmem100, Dlx4, ENSMUSG00000081249, Kpnb1, Stard3, 1700003D09Rik, ENSMUSG00000086163, Stat5a, ENSMUSG00000086347, ENSMUSG00000064702, ENSMUSG00000085594, Grn, Nmt1, Plekhm1, Rprml, Tanc2, Abca8b, Grb2, Reno1, Mcrip1,
Alyref, Anapc11, Pycr1, Fn3k, Fkbp1b, Laptm4a, Odc1, 2410018L13Rik, Gm48046, Cys1, Sox11, Hdac9, Arhgap5, ENSMUSG00000064663, Mbip, Pygl, F730035M05Rik, Trim9, ENSMUSG00000112945, Arid4a, 3110056K07Rik, D830013O20Rik, Snapc1, Esr2, Zbtb25,
Fut8, ENSMUSG00000112150, Rdh11, Cox16, Psen1, Acot3, Entpd5, Bbof1, Syndig1l, Jdp2, Gm47863, Vash1, Sel1l, Yy1, Gm34220, ENSMUSG00000113193, ENSMUSG00000113605, Gm26912, ENSMUSG00000097081, Siva1, ENSMUSG00000113830, Pfkp, H2ac13, H2bc13, H2ac14-ps,
ENSMUSG00000105238, H2bc14, H2ac15, H2bc15, ENSMUSG00000105580, H1f2, Gmnn, ENSMUSG00000092093, ENSMUSG00000087220, Gm47994, Nedd9, Kif13a, Ptpdc1, Nfil3, B230219D22Rik, Txndc15, Gkap1, Qng1, Gas1, Gm48488, Habp4, 1810034E14Rik, Zfp708, Zfp429, Zfp874b,
Trip13, Brd9, 9330111N05Rik, Gm4211, Vcan, Ssbp2, Jmy, ENSMUSG00000114056, Aggf1, F2rl2, Gm29501, Kdg4, Erbin, Kif2a, 3830408C21Rik, Zbtb35, Pdhb, ENSMUSG00000089785, Psmd6, Ube2e2, Camk2g, Gm30108, Plau, Samd8, Gm47920,
Itih1, Glt8d1, Spcs1, Nisch, Ccser2, Txndc16, Gpr137c, Fermt2, Gm49124, Ddhd1, Mir5131, Cdkn3, Mir378c, 1700123O20Rik, Bcl2l2, Gm20521, Gm8894, Gzmc, Pspc1, Ska3, Mrpl57, Cab39l, Setdb2, Defb30, Xkr6,
Dpysl2, Gm5464, ENSMUSG00000098365, Chmp7, Tnfrsf10b, Slc39a14, Itm2b, Lrch1, Rgcc, Mtrf1, Abcc4, Dab2, Rictor, Rai14, 4930556M19Rik, Zfr, Drosha, 6030458C11Rik, Kcns2, Taf2, Has2, Has2os, Atad2, Klhl38, Gm28976,
Zfp41, Top1mt, Fbxl6, Gpt, Zfp7, Gm49527, ENSMUSG00000116413, Gm26329, Tmem184b, Csnk1e, Slc25a17, Tef, Snu13, Gm49435, Gm20324, Arfgap3, Wnt7b, Trmu, Gm49548, Cpne8, Abcd2, ENSMUSG00000116190, ENSMUSG00000116237, Gm17546, Scaf11,
C1ql4, Prpf40b, Gm18890, Larp4, ENSMUSG00000100084, Tfcp2, Pou6f1, Gm49492, Nr4a1, Mir1941, Mir688, Mir615, Hoxc4, Pam16, Spidr, Ccdc116, Ydjc, Fam246a, Dgcr6, Zdhhc8, Tango2, Yeats2, Mir7680, Tmem41a, Gm49636,
Atp13a3, ENSMUSG00000081404, Gm49733, Tnk2, Hacd2, ENSMUSG00000116840, Parp9, Dtx3l, ENSMUSG00000086324, Kpna1, Fstl1, Phldb2, Nectin3, Nfkbiz, Cpox, Cldnd1, Gbe1, Bach1, ENSMUSG00000116846, Mir802, Dop1b, ENSMUSG00000116822, Ets2, Tfb1m, 1700102H20Rik,
Serac1, Gtf2h5, Dynlt1f, Cep43, BC002059, ENSMUSG00000117488, Traf7, Rab26os, Haghl, Metrn, Fbxl16, Rab11fip3, Mrpl28, ENSMUSG00000118107, Ergic1, Ggnbp1, ENSMUSG00000087387, Gm49804, Ilrun, Lhfpl5, ENSMUSG00000117575, Gm50108, Sik1, Wiz, ENSMUSG00000084600,
Cyp4f16, Dxo, Whr1, Nelfe, Skic2, Zbtb12, Ehmt2, Ly6g6d, ENSMUSG00000086867, Atat1, Gabbr1, Hsp90ab1, Vegfa, Bicral, Rab5a, Ptprs, Mtcl1, Gm49937, Rab12, Gm16519, Clip4, Prkd3, Gemin6, ENSMUSG00000117628, Jcad,
Wac, ENSMUSG00000117505, Ttc39c, Ss18, ENSMUSG00000117613, Ammecr1l, Camk4, ENSMUSG00000097710, Kdm3b, Ctnna1, Nrg2, Pcdhb16, Ndfip1, ENSMUSG00000083766, Fem1c, Lox, Snx2, Ppic, Gm33732, Isoc1, Rbm22, Apcdd1, Gm50128, Gm50118, Cidea,
Ptpn2, Ska1, Cxxc1, Smad7, D330025C20Rik, Ppp6r3, Ndufv1, Dpp3, Fosl1, Malat1, Atg2a, Rps6ka4, Gpr137, Bad, Rcor2, Zfta, Nxf1, Incenp, ENSMUSG00000118100, Gm50324, Rab3il1, Vps37c, Gnaq, Prune2, Gcnt1,
1700048O14Rik, Vldlr, Ermp1, Gm26046, Prkg1, Ifit1bl1, Rpp30, Tnks2, A330032B11Rik, Hells, Ccnj, Tm9sf3, Got1, Dnmbp, Gm50334, Hif1an, Sufu, Gm50285, Pdzd8, ENSMUSG00000110210, Prlhr, Zfp950, Sec61a2, ENSMUSG00000085818, ENSMUSG00000118578,
Il15ra, Mllt10, Commd3, Bmi1, Otud1, Gm13377, Grin1, Tmem141, Olfm1, Dolpp1, Ntmt1, Nup214, Golga2, Slc25a25, Slc2a8, Hspa5, Gm13448, Ptgs1, Ifih1, Gca, Cers6, Bbs5, Klhl23, Cybrd1, Slc25a12,
ENSMUSG00000052371, Osbpl6, Prkra, Nckap1, Zc3h15, Slc43a3, Celf1, Phf21a, Cry2, Tspan18, Tcp11l1, Prrg4, ENSMUSG00000096764, D330050G23Rik, Eif2ak4, Pak6, Ankrd63, Dll4, Gm14207, Rpap1, Trp53bp1, Fgf7, Usp8, Mtln, Polr1b,
Snrpb, Itpa, Prnp, Prn, Gpcpd1, Plcb1, Tasp1, Flrt3, Ovol2, Slc24a3, Xrn2, ENSMUSG00000098763, Cd93, Srxn1, 1700030C14Rik, Nol4l, Trpc4ap, 6430550D23Rik, Snhg11, Lpin3, Oser1, ENSMUSG00000099632, Ube2c, ENSMUSG00000086453, Gm14397,
Elmo2, Eya2, Ddx27, ENSMUSG00000083436, ENSMUSG00000098535, Ppp1r3d, Fam217b, Ss18l1, Tpd52, Zfp704, Pde7a, Crh, Bltp1, Gm37846, Gm42899, Spart, Gm42608, Ctso, Trim2, Fhip1a, Pear1, Gon4l, Dpm3, Zbtb7b, Adar,
Chrnb2, Rab13, S100a13, S100a1, S100a10, Psmb4, Cdc42se1, Mllt11, Gm42743, Gm20628, H2bc18, ENSMUSG00000087610, Tent5c, ENSMUSG00000053957, A230001M10Rik, Dclre1b, Ap4b1, Gm43064, Cttnbp2nl, Wdr77, Gm42890, Gm43746, Cdc14a, Snx7, Tlcd4,
F3, Gm43823, Mettl14, Alpk1, ENSMUSG00000106437, Egf, Mcub, Dnajb14, Dapp1, Ccn1, Msh4, Fam110b, Tox, ENSMUSG00000106355, Ints8, Pnisr, Casp8ap2, Ankrd6, Aco1, Ubap1, Or13c7b, Reck, Galnt12, Slc44a1, Ctnnal1,
D630039A03Rik, Snx30, Akna, Atp6v1g1, Rraga, Gm49890, Cdkn2b, Dnajc6, Lrrc42, Ift25, Zfyve9, Bend5, Stil, Pou3f1, ENSMUSG00000098760, Meaf6, Gm12932, Ago4, Yars1, S100pbp, Hdac1, Rcc1, Snora73a, Snhg3, Dhdds,
Lypla2, Atp13a2, Mfn2, ENSMUSG00000078494, Tnfrsf9, Gpr153, Plch2, Sdf4, B3galt6, Cfap69, Steap1, Magi2, Gm43058, Gm43566, ENSMUSG00000105987, ENSMUSG00000095205, Kmt2c, Rbm33, Rnf32, Gm15613, Depdc5, Nelfa, Rgs12, Sh3tc1, Afap1,
Tapt1, Gm42984, Qdpr, Lcorl, Gm43176, Sepsecs, Pi4k2b, Rbpj, 5830416I19Rik, ENSMUSG00000097640, ENSMUSG00000107050, Gnpda2, Commd8, Tec, Fip1l1, Gm42802, Tmem165, Cracd, ENSMUSG00000103529, Arl9, Hopx, Polr2b, Noa1, Naaa, ENSMUSG00000089809,
Pkd2, Zfp644, Gm28039, Gfi1, ENSMUSG00000090030, Gm43676, Fam222a, Gltp, Gm57857, Pop5, Gcn1, Gm24671, Pptc7, Atp2a2, P2rx7, 4932422M17Rik, Clip1, Gm43797, Adgrd1, Sumf2, Gm42885, Clip2, Fzd9, Por, Rasa4,
Zfp113, Zfp68, Gm42815, A430033K04Rik, 6330403L08Rik, Rnf216, Pomp, Hmgb1, Cped1, Pot1a, ENSMUSG00000043340, Garin1b, Ccdc136, ENSMUSG00000092956, Irf5, Smo, Wdr91, Zc3hav1, Gm26833, Trbv10, Ezh2, Zfp956, Gm5111, Gm45021, AI854703,
Gpnmb, Tra2a, Pals2, ENSMUSG00000086946, Rpl34-ps1, Rmnd5a, St3gal5, Mat2a, Particl, Capg, Tet3, Exoc6b, Spr-ps1, Antxr1, Rab7, Plxna1, Setmar, Lmcd1, Ttll3, Gm43963, Pparg, Rasgef1a, Fbxl14, Il17ra, Gm16556,
Foxj2, Gm26826, Grcc10, Rnu7, Gsg1, BC049715, Pde6h, Mgst1, C2cd5, Kras, Gm44086, Fgfr1op2, Ints13, Dennd5b, Rps9, Fiz1, Gm45069, Strn4, Fkrp, Dmpk, Gemin7, Pld3, 2310022A10Rik, Zfp60, Fbxo27,
Zfp82, Lgi4, Gramd1a, Nudt19, ENSMUSG00000097509, Zfp175, Scaf1, Tmem143, Syngr4, Nomo1, Slc6a5, Cyfip1, Ttc23, ENSMUSG00000108427, Rgma, Gm44686, Mrps11, Mrpl46, Blm, Cpeb1, Whamm, Gm45845, Efl1, Saxo2, ENSMUSG00000084462,
4933406J10Rik, Eed, E230029C05Rik, 2310010J17Rik, Gm45220, Gm15413, Aqp11, Capn5, ENSMUSG00000097749, Mir3102, Cavin3, Gm45667, Adm, Galnt18, Cacng3, Rbbp6, ENSMUSG00000108452, Sh2b1, Mapk3, Mvp, Zfp553, Prr14, Gm39090, Mcmbp, Acadsb,
Ikzf5, Lhpp, Adam12, Paox, Pgghg, Mrpl23, Kcnq1ot1, Mcf2l, Plpbp, ENSMUSG00000091154, Rnf122, Tti2, Snord13, Gtf2e2, ENSMUSG00000049476, Slc7a2, Snx25, Gm15634, Cfap97, Sap30, Msmo1, Klhl2, ENSMUSG00000110594, Uba52, F2rl3,
Large1, Gm30329, Otud4, Gm27048, Scoc, Ddx39a, Samd1, Rad23a, Gpt2, Lonp2, Irx3, ENSMUSG00000046413, Gnao1, Gm30606, Mt2, Gins3, Cmtm3, E2f4, Nrn1l, Nfat5, Ist1, Ddx19a, Rfwd3, Maf, Gm28324,
Zc3h18, Dpep1, Chmp1a, Spata33, Gm38092, Drc4, Gm45856, Sprtn, Exoc8, ENSMUSG00000075864, Gm47321, Gm47319, ENSMUSG00000097439, Cdkn2d, Dnm2, AB124611, ENSMUSG00000110759, St3gal4, 4930581F22Rik, Rpusd4, Sir2l1, Siae, Gm48742, Arhgef12, Ift46,
Rexo2, Ireb2, Neil1, Ubl7, Sema7a, Pml, Neo1, Arih1, Celf6, Kif23, 2300009A05Rik, Ppib, Usp3, Gm22145, Adam10, Tcf12, Mns1, Tmod2, Gm27210, ENSMUSG00000065037, C920006O11Rik, Bckdhb, Gm36278, Ube3d, Syncrip,
4930524O08Rik, Rasa2, Pxylp1, Gm28586, Ppm1m, Dusp7, Gm28111, Traip, Nicn1, Wdr6, Gm7628, Cdc25a, Gpd1l, Gm45897, Cx3cr1, Gm24044, Mobp, Fyco1, Slc35a2, Fundc1, Steep1, Ube2a, Xiap, Ids, Idh3g,
Ssr4, Rpl10, Rab39b, Gm25421, Tmem47, Gk, Spin4, Pdzd11, Kif4, Taf1, Cited1, Gm14858, Pbdc1, Rtl3, Zmat1, Acot9, Rps6ka3, ENSMUSG00000079671, Lmbrd1, Uggt1, Ankrd39, Actr1b, Tmem131, Mgat4a, Mrps9,
Ecrg4, Ercc5, Dnah7b, Myo1b, Gm31812, Gm37760, Bmpr2, 4933402D24Rik, Mettl21a, Gpbar1, Pnkd, Zfp142, Bcs1l, Cryba2, Gm28386, Farsb, Mrpl44, ENSMUSG00000113925, Gm47969, Dgkd, Gm19582, Asb1, Dusp28, Gpr35, Farp2,
St8sia4, Insig2, Yod1, Dyrk3, Cdk18, Gm29629, Elf3, Rnpep, Stx6, Tnfsf18, F5, Gm16548, ENSMUSG00000103242, Uck2, Pcp4l1, ENSMUSG00000091993, Igsf8, Ifi205, Exo1, Adss2, Smyd3, Gm31728, Gm38293, Pycr2, Gm37069,
Rrp15, ENSMUSG00000097784, Kctd3, Lrp11, Samd5, Utrn, Phactr2, Hivep2, ENSMUSG00000111888, Gm47760, Tnfaip3, Slc18b1, ENSMUSG00000081259, Enpp1, Ptprk, Trmt11, Hey2, Dse, Marcks, Traf3ip2, Gm16364, Amd1, ENSMUSG00000111293, Cd24a, LOC100504180,
Spock2, Slc29a3, Adamts14, Aifm2, Ddx50, Sirt1, Rtkn2, Ube2d1, Specc1l, Col6a1, Gm35721, Sumo3, Pfkl, Trappc10, Palm, Apc2, Btbd2, Mob3a, Sgta, Gm16104, Tle2, Gm15917, Hcfc2, Ckap4, Cry1,
Nup37, Parpbp, Utp20, Tmcc3, Eea1, Dcn, Acss3, Gm36935, Gm47864, Glipr1, Lyz2, Avpr1a, Mon2, Slc16a7, Smarcc2, Mir8105, Esyt1, Gm29585, Gdf11, ENSMUSG00000088519, ENSMUSG00000083792, Zrsr1, Commd1b, Xpo1, Usp34,
Gpr75, Ranbp17, Spdl1, Pwwp2a, Gm37695, Gm37312, Col23a1, Nhp2, Trappc2b, 9530068E07Rik, Aff4, ENSMUSG00000049427, Rad50, Slc36a1, Larp1, Gm12258, Arhgap44, Tmem220, Gas7, Mir6406, Ccdc42, Mpdu1, Mir1934, Ctdnep1, Pfn1,
Eno3, Mnt, Coro6, Abhd15, Nufip2, Unc119, Sarm1, ENSMUSG00000081828, Lig3, Gm11423, Gm48467, Synrg, Dusp14, Appbp2, Appbp2os, Med13, Rnf43, ENSMUSG00000108634, Msi2, Nog, Cdk5rap3, D030028A08Rik, Rpl19, Gm22059, Nr1d1,
Gjd3, Eif1, Jup, Klhl10, Nt5c3b, Hcrt, ENSMUSG00000065251, ENSMUSG00000086078, Slc16a6, Rab37, Mif4gd, Slc25a19, Mrpl38, Prpsap1, Ube2o, ENSMUSG00000093083, ENSMUSG00000054418, C1qtnf1, Cbx2, Rptor, Oxld1, Ccdc137, Hgs, Arl16, Rab10,
Wdcp, Atad2b, Gm4804, Trib2, ENSMUSG00000097580, Gm48693, ENSMUSG00000114129, Gm49700, Gm21989, ENSMUSG00000116627, Taf1b, Trappc12, Gm48080, Dld, Ccdc71l, Ahr, Gm48236, Snx6, Pnn, Gm527, Klhl28, Togaram1, Rps29, ENSMUSG00000099021, ENSMUSG00000105788,
ENSMUSG00000106279, Vcpkmt, Timm9, 2700049A03Rik, Dact1, Gm47556, Gpr135, Mnat1, ENSMUSG00000112545, Gm47767, Gm26796, Irf2bpl, Gm6566, Ism2, Gm47566, Spata7, Nrde2, Gpr68, Ccdc88c, Syne3, Bdkrb2, Zfp839, Ppp1r13b, Cep170b, ENSMUSG00000097476,
Net1, Gm47813, Pitrm1, Gtpbp4, Mtr, Edaradd, Lyst, Zkscan3, Gm48356, H3c6, ENSMUSG00000088030, H4c3, Aldh5a1, ENSMUSG00000086448, Gm11352, E2f3, Uqcrfs1, Serpinb6b, Bloc1s5, Gm47400, ENSMUSG00000114585, Gm10790, 5033430I15Rik, Atxn1, Id4

Transcription factor: Runx2 (runt related transcription factor 2)
